Phenotype: epidermal desquamation
Species: Mus musculus
Database: Mouse Genome Informatics, Mammalian Phenotype annotations of single-gene genotypes
Description: shedding of the cuticle of the epidermis in scales or shreds
Identifier: MP:0001230
Parent terms: is a abnormal epidermal layer morphology

Genes whose perturbation gives this phenotype (7):
- Krt1 (keratin 1): Krt1<Mhdadsk12>/Krt1<Mhdadsk12> PMID:16528356
- Chuk (conserved helix-loop-helix ubiquitous kinase): Chuk<tm1Ver>/Chuk<tm1Ver> PMID:10346820
- Noa (Naruto Otsuka atrichia): Noa/Noa<+>
- Spink5 (serine peptidase inhibitor, Kazal type 5): Spink5<tm1Hov>/Spink5<tm1Hov> PMID:15619623
- Il1rn (interleukin 1 receptor antagonist): Il1rn<tm1Nick>/Il1rn<tm1Nick> PMID:15086551
- Flg (filaggrin): Flg<tm1Amag>/Flg<tm1Amag> PMID:22409988
- Abca12 (ATP-binding cassette, sub-family A member 12): Abca12<tm1Lex>/Abca12<tm1Lex> PMID:18957418
